Organism: Gallus gallus
Source: Gene Ontology annotations
Aspect: biological process
Evidence codes: IEA electronic annotation

Genes annotated directly (2):
- ILK (integrin linked kinase): involved in, IEA
- EZR (ezrin): involved in, IEA

GO term: protein localization to cell cortex
A process in which a protein is transported to, or maintained in, the cell cortex.
Identifier: GO:0072697
Synonyms: protein localisation to cell cortex
Parent terms: is a protein localization to cell periphery
